Organism: Homo sapiens
Source: Human Phenotype Ontology gene annotations

Genes with this phenotype in their diseases (5):
- HCCS (holocytochrome c synthase): Microphthalmia with linear skin defects syndrome (ORPHA:2556, frequent)
- RB1 (RB transcriptional corepressor 1): hereditary retinoblastoma (OMIM:180200, occasional)
- NDUFB11 (NADH:ubiquinone oxidoreductase subunit B11): Microphthalmia with linear skin defects syndrome (ORPHA:2556, frequent)
- COX7B (cytochrome c oxidase subunit 7B): Microphthalmia with linear skin defects syndrome (ORPHA:2556, frequent)
- HLA-A (major histocompatibility complex, class I, A): Birdshot chorioretinopathy (ORPHA:179, very frequent)

Further genes annotated to more specific terms (1):
- PPP2R5C (protein phosphatase 2 regulatory subunit B'gamma)

Phenotype: Vitritis
Inflammation of the vitreous body, characterized by the presence of inflammatory cells and protein exudate in the vitreous cavity.
Identifier: HP:0011531
Synonyms: Hyalitis; Vitreitis
Parent terms: is a Abnormal vitreous humor morphology
Child terms with annotated genes: Vitreous haze (1)
